Organism: Mus musculus
Source: CellMarker 2.0
Tissue: Blood
Condition: Non-small Cell Lung Cancer

Marker genes (5):
- Sftpb (surfactant associated protein B): experiment (PMID 35279152)
- Errfi1 (ERBB receptor feedback inhibitor 1): experiment (PMID 35279152)
- Pgc (progastricsin (pepsinogen C)): experiment (PMID 35279152)
- Nkx2-1 (NK2 homeobox 1): experiment (PMID 35279152)
- Sfta3 (surfactant associated 3): experiment (PMID 35279152)

Cell type: Alveolar epithelial cell Type 2, Blood, Non-small Cell Lung Cancer
Cell Ontology: CL:0002063
Papers: Tumorigenic circulating tumor cells from xenograft mouse models of non-metastatic NSCLC patients reveal distinct single cell heterogeneity and drug responses. Molecular cancer 2022 (PMID 35279152)
